Organism: Drosophila melanogaster
Source: FlyBase phenotype annotations (phenotypic class, or the anatomical structure affected)

Genes whose perturbation gives this phenotype (1):
- Klf15 (Kruppel-like factor 15): Klf15<f06447> PMID:26839388; Klf15<f06447> PMID:26301956

Phenotype: adult pericardial cell
A discrete, large, ovoid cell attached to the dorsal diaphragm in the abdomen and near the anterior end of the ventriculus in the thorax. Some of these cells are binucleate.
Identifier: FBbt:00003184
Synonyms: Nph; PCl
Parent terms: is a pericardial cell; part of adult dorsal vessel; part of adult excretory system
